# protein deubiquitination (GO:0016579)

Organism: Drosophila melanogaster
Source: FlyEnrichr library GO Biological Process 2018
Set type: genes annotated to a Gene Ontology biological process

Genes (42):
- bur (burgundy)
- caly (calypso)
- CG2224 (uncharacterized protein)
- CG3251 (uncharacterized protein)
- CG4968 (uncharacterized protein)
- CG7857 (uncharacterized protein)
- CG9062 (uncharacterized protein)
- CYLD (Cylindromatosis)
- Duba (Deubiquitinating enzyme A)
- DUBAI (Deubiquitinating apoptotic inhibitor)
- e(y)2 (enhancer of yellow 2)
- e(y)2b (enhancer of yellow 2b)
- eIF3f1 (eukaryotic translation initiation factor 3 subunit f1)
- eIF3f2 (eukaryotic translation initiation factor 3 subunit f2)
- faf (fat facets)
- Josd (Josephin domain containing)
- not (non-stop)
- otu (ovarian tumor)
- puf (puffyeye)
- Rpn11 (Regulatory particle non-ATPase 11)
- scny (scrawny)
- Sgf11 (SAGA associated factor 11kDa)
- trbd (trabid)
- Uch (Ubiquitin carboxy-terminal hydrolase)
- Uch-L5 (Ubiquitin carboxy-terminal hydrolase L5)
- Uch-L5R (Uch-L5-related)
- Usp1 (Ubiquitin specific protease 1)
- Usp10 (Ubiquitin specific protease 10)
- Usp12-46 (Ubiquitin-specific protease 12/46)
- Usp14 (Ubiquitin specific protease 14)
- Usp15-31 (Ubiquitin specific protease 15/31)
- Usp16-45 (Ubiquitin specific protease 16/45)
- Usp2 (Ubiquitin specific protease 2)
- Usp20-33 (Ubiquitin specific protease 20/33)
- Usp30 (Ubiquitin specific protease 30)
- Usp32 (Ubiquitin specific protease 32)
- Usp39 (Ubiquitin specific protease 39)
- Usp47 (Ubiquitin specific protease 47)
- Usp5 (Ubiquitin specific protease 5)
- Usp7 (Ubiquitin-specific protease 7)
- Usp8 (Ubiquitin specific protease 8)
- Yod1 (Yod1 deubiquitinase)
